Disease: sclerocornea
Species: Drosophila melanogaster
Database: Alliance of Genome Resources disease annotations
Description: A corneal disease in which the cornea blends with sclera, resulting in clouding of the cornea.
Identifier: DOID:0060252
Synonyms: isolated congenital sclerocornea
Parent terms: is a corneal disease
Child terms with annotated genes: anterior segment dysgenesis (8)
Evidence codes: IEA electronic annotation

Associated genes (1):
- okr (okra): implicated via orthology, IEA based on Rad54l (Mmu)

Further genes annotated to more specific terms (8):
- toy (twin of eyeless)
- spo (spook)
- Capr (Caprin)
- Ptx1 (Ptx1)
- CG9109 (uncharacterized protein)
- Pxn (Peroxidasin)
- croc (crocodile)
- spok (spookier)
